ZNF449 (zinc finger protein 449)
Homo sapiens, ChEA3 tissue library, circulatory

Content: genes co-expressed with the factor in samples of this tissue

Co-expressed genes (300):
ZNF322, ACAD11, ZNF84, WSB1, RNF146, ZMYM4, SF3B1, FXR1, SRPK2, DDHD2, KLHL20, AHSA2P, WDR19, DYM, ZFP62, SPATA7, RP3-382I10.7, TTC3, AKT3, ZNF510, IMPG2, APPBP2, SLC9C2, CEP57, DHX40,
ANO6, C1orf21, ZFP90, ZC3H11A, OXR1, ZDBF2, TMCC1, BTAF1, RHOT1, FHIP2A, ZNF189, RC3H2, ZNF12, ZSCAN26, MSH3, CAMSAP2, ETAA1, TRAPPC11, ZNF140, CCNG1, EIF3E, SH3D19, PPP4R3B, USP25, PLD1,
USO1, CSGALNACT1, ITPR2, EIF2A, ARRDC3, RBM5, KDM3A, TASOR, VEZT, ACER2, GALNT15, ZKSCAN1, TIA1, ZNF514, TBC1D5, PTPRM, CDC42BPA, SBF2, SH3YL1, CPD, ZNF436, IRAK4, ELP2, EIF4B, VPS41,
BBX, ARHGAP21, ANKRD26, WDR11, SEPTIN10, PJA2, ZNF75D, WDR5B, TTC21B, RIC1, PRPF39, KLF3, RMP64, SKIC3, COG5, PHF3, CEP120, KDM5B, LSM11, BKGD, ZFP28, RNF169, LRRC37A16P, ZEB1, PTPRB,
PHF14, ZBED6, VIRMA, MLH3, LAMA4, ZMYND11, PPP1R3B, DENND4C, CCNY, PRKD3, UHRF2, CDK19, FBXO38, AGGF1, CHD6, PIBF1, RABGAP1, KIAA0753, TBCEL, ECPAS, TNKS, FBXL3, ZBTB1, EXOC1, PCM1,
WDR27, LCORL, RPL7P17, ZNF160, TRIP11, NR2C1, TCAF1, ERCC6L2, LCA5, STAG1, DNAJC10, CLK4, VPS54, LTN1, SMC6, KDM5A, SENP6, EGLN1, MTND5P27, OR5BK1P, MARK3P1, RAB30, AGO4, MIA3, RP11-430H12.2,
ZMYM2, ZNF841, BNIP3L, ZNF148, CHM, ICE2, RALBP1, HMGB1P41, ZNF248, ZNF606, PLEKHA8, ZNF879, TCP11L2, WASHC4, RP11-488L18.4, ARFGEF1, RIMKLB, NBR1, MIB1, RFC1, LUC7L3, CREBZF, ZKSCAN8, CPLANE1, CREB1,
ATF2, BCAT1, RUFY3, SLF2, SEPSECS, DDX50, MAN1A2, LEPR, ZNF678, RP11-75A9.3, RNF170, FRG1CP, NPHP3, SECISBP2L, GABRE, ANKRA2, GTF3C3, METTL25, CSNK1A1, MBNL2, GPBP1L1, SPECC1L, TPR, SP1, PDXDC1,
SLC44A1, DCUN1D4, TTC14, CDK13, FNDC3B, ZBTB26, SLC25A14P1, CREBL2, ZNF33B, KHNYN, LRRC37A17P, ZNF616, SCYL2, ZNF354C, INTS8, SMARCAD1, AGTPBP1, CGGBP1, GABPA, BLTP1, TOGARAM1, MPDZ, WDR89, SEC31A, ERAP1,
OGT, CC2D2A, CSDE1, ARMCX3, RMND1, NOX4, POT1, PCGF3, CGNL1, ZNF25, CEP290, RP11-39E3.5, TLK1P1, SLC35A1, RANBP9, PLA2R1, SMAD5, RABEP1, CD109, MSANTD2, ZNF112, UBA5, ZNF354B, PPP4R2, FBXL2,
MTND2P2, PURG, CTPS2, IFT80, ZNF251, MTND5P19, RP1-142O9.2, NMRK1, SOS2, POLI, SPIN3, TRPC5, ZRANB1, TPP2, COG6, EIF4A2, SLC25A2, ANKZF1, LRP6, CCDC149, KIF27, ZNF532, LTA4H, TBCK, WAC,
MTND2P18, OR7E15P, TLCD5, WWC2, KLHL3, KIF5B, ZMYM6, RP11-317B17.4, UBXN7, NFIB, LONRF1, GATAD1, CEP126, TCF12, HEATR5B, ABRAXAS1, USP33, SRGAP2C, KIAA1143, AOX3P, RPS6KA3, MAPK8, MAGI1, FABP7P1, ADGRG6
